LAMTOR4
Homo sapiens, miEAA, miRTarBase mature

microRNAs (4):
- hsa-miR-331-3p
- hsa-miR-16-5p
- hsa-miR-766-3p
- hsa-miR-424-5p
